# antigen processing and presentation of endogenous peptide antigen via MHC class Ib (GO:0002476)

Organism: Mus musculus
Source: miEAA, GO Annotations indirect mature

microRNAs (61):
mmu-miR-669n, mmu-miR-3473d, mmu-miR-126a-5p, mmu-miR-181a-5p, mmu-miR-328-3p, mmu-miR-486b-5p, mmu-miR-302d-3p, mmu-miR-122-5p, mmu-miR-335-5p, mmu-miR-3074-1-3p, mmu-miR-291a-5p, mmu-miR-1968-5p, mmu-miR-1194, mmu-miR-3077-3p, mmu-miR-466f-5p, mmu-miR-3058-5p, mmu-miR-324-3p, mmu-miR-546, mmu-miR-181d-5p, mmu-miR-486a-5p, mmu-miR-674-5p, mmu-miR-291b-5p, mmu-miR-3475-3p, mmu-miR-362-3p, mmu-miR-291a-3p,
mmu-miR-181b-5p, mmu-miR-181c-5p, mmu-miR-295-3p, mmu-miR-5114, mmu-miR-3110-5p, mmu-miR-331-3p, mmu-miR-3473c, mmu-miR-194-5p, mmu-miR-3106-5p, mmu-miR-148b-3p, mmu-miR-1960, mmu-miR-592-5p, mmu-miR-105, mmu-miR-5133, mmu-miR-712-5p, mmu-miR-1195, mmu-miR-148a-3p, mmu-miR-378a-3p, mmu-miR-150-5p, mmu-miR-5127, mmu-miR-409-3p, mmu-miR-5125, mmu-miR-466i-3p, mmu-miR-302a-3p, mmu-miR-1894-5p,
mmu-miR-302b-3p, mmu-miR-24-3p, mmu-miR-152-3p, mmu-miR-294-3p, mmu-miR-1224-5p, mmu-miR-3089-5p, mmu-miR-509-5p, mmu-miR-673-3p, mmu-miR-329-3p, mmu-miR-493-3p, mmu-miR-3471
